# PMC4701972 F2

Organism: Homo sapiens
Source: Enrichr library PFOCR Pathways 2023
Set type: genes read from a pathway figure of a published paper
Resource: https://pfocr.wikipathways.org/

Genes (9):
NF2 TAOK3 MST1 TAOK1 TAFAZZIN LATS1 LATS2 TAOK2 CDK1

Study: PMC4701972
